PFOCR Pathway Figure Associations 2024
Organism: Homo sapiens
Source: Harmonizome
Sets of genes/proteins extracted from pathway figures in research publications using optical character recognition, updated for 2024

PMC3100630__F1: MT-CO2, EGFR, GRB2, TF, TSC2
  EGFR biology (Pathway Figure Optical Character Recognition, )
PMC3098789__F6: CASP8, FADD, TLR9
  Portion of the 'Toll-like Receptor Signaling' pathway for two representative cell lines (Pathway Figure Optical Character Recognition, )
PMC2948292__F1: BLM, F3, RAD51
  Potential roles of BLM and RECQ5 in sister chromatid exchange regulation (Pathway Figure Optical Character Recognition, )
PMC2790417__F10: FOXA2, FOXH1, NODAL, NTN1
  Summary of proposed role for Foxa2, Nodal and Hh signalling pathways in ventral CNS development (Pathway Figure Optical Character Recognition, )
PMC2754156__F4: CD14, LBP, TRAF6
  LPS signal transduction via the MyD88-independent pathway (Pathway Figure Optical Character Recognition, )
PMC321431__F10: ATF2, ATF3, ATF4, ATF6
  Cascade of transcription factors that induce stress gene expression in response to eIF2A phosphorylation (Pathway Figure Optical Character Recognition, )
PMC3140170__F10: BAD, CDH5, RAF1
  Nicotine signal transduction pathways (Pathway Figure Optical Character Recognition, )
PMC2990406__F8: DNMT3A, DNMT3B, RBL2
  A previously unknown miR-290-dependent pathway controls DNA methylation via Rbl2 and affects telomere integrity and telomere-length homeostasis (Pathway Figure Optical Character Recognition, )
PMC3159521__F2: ABL1, BCR, FLT3
  Pre-B-cell-receptor signaling is regulated by a feed-back loop via Ikaros and Aiolos (Pathway Figure Optical Character Recognition, )
PMC2753833__F4: APC, CDC6, CDK1
  Transition to endocycles in Drosophila (Pathway Figure Optical Character Recognition, )
PMC2716793__F3: PERP, PLEC, POLE
  Spatial complexity and control of a bacterial cell cycle (Pathway Figure Optical Character Recognition, )
PMC3241960__F5: MAL, RHO, SRF
  Sarcolemmal actin assembly and nuclear signaling (Pathway Figure Optical Character Recognition, )
PMC2887297__F1: ATF4, ATF6, EIF2A, ELF2
  Endoplasmic Reticulum Stress and the Inflammatory Basis of Metabolic Disease (Pathway Figure Optical Character Recognition, )
PMC3187694__F1: ATG12, ATG7, MTOR
  Simplified model of autophagy (Pathway Figure Optical Character Recognition, )
PMC3197858__F1: ACACA, ACLY, ACY1, FASN
  Fatty acid synthase as a potential therapeutic target in cancer (Pathway Figure Optical Character Recognition, )
PMC3127162__F8: FANCD2, POLN, RAD18, RAD51C, TOP1
  E3 ubiquitin ligase-dependent and E3 ligase-independent roles of Rad18 in tolerance of bulky DNA lesions (left) and replication-associated DSB (right) (Pathway Figure Optical Character Recognition, )
PMC3003706__F7: CD47, RAC1, SRC, TRIO
  Distinct B1 and B3 integrin pathways converge to regulate cross-linked actin network (CLAN) formation in human trabecular meshwork (HTM) cells (Pathway Figure Optical Character Recognition, )
PMC2921475__F1: CAT, PRDX2, UCP2
  Cord Blood Genomic Analysis Highlights the Role of Redox Balance (Pathway Figure Optical Character Recognition, )
PMC2788213__F4: MAVS, SPN, TLR3
  Systems-Level Comparison of Host-Responses Elicited by Avian H5N1 and Seasonal H1N1 Influenza Viruses in Primary Human Macrophages (Pathway Figure Optical Character Recognition, )
PMC2771724__F4: CAMK2B, GRIA1, MAPK1, PPP1R3C, PPP3CA, PRKAG2
  Synaptic Long-Term Potentiation: Genes differentially expressed in the NAC of LE vs (Pathway Figure Optical Character Recognition, )
PMC2730524__F3: BRCA1, EGFR, ERBB2, MYC, PTEN
  Translating insights from the cancer genome into clinical practice (Pathway Figure Optical Character Recognition, )
PMC2864712__F10: HGF, PAK4, RHOA
  PAK4 regulates adhesion and migration via multiple signalling pathways (Pathway Figure Optical Character Recognition, )
PMC3154047__F1: MLST8, MTOR, RHEB, TSC1, TSC2
  Activation of mammalian target of rapamycin complex 1 (mTORC1) (Pathway Figure Optical Character Recognition, )
PMC2709066__F1: ADSL, PFAS, PPAT
  De novo purine synthesis pathway (Pathway Figure Optical Character Recognition, )
PMC2735047__F3: APC, CD4, TH
  Graft-versus-Host Disease (Pathway Figure Optical Character Recognition, )
PMC3114309__F1: SP1, SP2, SP3, TF
  The NFAT structure (Pathway Figure Optical Character Recognition, )
PMC2737093__F6: EGR1, MMP24, SMAD2, SMAD3
  Schematic view of PPARG activation in VSMCs (Pathway Figure Optical Character Recognition, )
PMC2746202__F1: PTEN, RHEB, TSC2
  Pathway from PI3K to TOR (Pathway Figure Optical Character Recognition, )
PMC2943291__F6: LPCAT2, MYD88, TLR4
  Proposed scheme of the molecular mechanism underlying LPCAT2 activation (Pathway Figure Optical Character Recognition, )
PMC3122626__F4: ACE2, LMO1, NRG1, RAC1
  Key cellular signaling cascades regulating morphogenesis in C (Pathway Figure Optical Character Recognition, )
